Organism: Homo sapiens
Source: Harmonizome dataset GeneRIF Biological Term Annotations
Set type: biological term
Association: gene-biological term associations from literature-supported statements describing functions of genes
Measurement: association by literature curation

Genes (10):
- PLAT (plasminogen activator, tissue type)
- SERPINF2 (serpin family F member 2)
- C5AR1 (complement C5a receptor 1)
- PLAU (plasminogen activator, urokinase)
- THBD (thrombomodulin)
- SERPINE1 (serpin family E member 1)
- CPB2 (carboxypeptidase B2)
- SPP1 (secreted phosphoprotein 1)
- PLG (plasminogen)
- F2 (coagulation factor II, thrombin)

Gene set: tafia
